Organism: Arabidopsis thaliana
Source: Gene Ontology annotations
Aspect: molecular function
Evidence codes: IDA direct assay

Genes annotated directly (2):
- SDT (spermidine disinapoyl acyltransferase): enables, IDA PMID:19168716
- SHT (spermidine hydroxycinnamoyl transferase): enables, IDA PMID:19077165

GO term: spermidine:sinapoyl CoA N-acyltransferase activity
Catalysis of the transfer of a sinapoyl group to a nitrogen atom on the spermidine molecule.
Identifier: GO:0080072
Parent terms: is a acyltransferase activity, transferring groups other than amino-acyl groups
